Organism: Homo sapiens
Source: Enrichr library CellMarker Augmented 2021
Set type: marker genes of a cell type
Resource: http://biocc.hrbmu.edu.cn/CellMarker/

Genes (30):
- ADA (adenosine deaminase)
- CCR4 (C-C motif chemokine receptor 4)
- CD101 (CD101 molecule)
- CD4 (CD4 molecule)
- CTLA4 (cytotoxic T-lymphocyte associated protein 4)
- DPP4 (dipeptidyl peptidase 4)
- ENTPD1 (ectonucleoside triphosphate diphosphohydrolase 1)
- FOXP3 (forkhead box P3)
- IKZF2 (IKAROS family zinc finger 2)
- IKZF4 (IKAROS family zinc finger 4)
- IL10 (interleukin 10)
- IL12RB2 (interleukin 12 receptor subunit beta 2)
- IL1R1 (interleukin 1 receptor type 1)
- IL1R2 (interleukin 1 receptor type 2)
- IL2RA (interleukin 2 receptor subunit alpha)
- ITGA2 (integrin subunit alpha 2)
- ITGAE (integrin subunit alpha E)
- IZUMO1R (IZUMO1 receptor, JUNO)
- LAG3 (lymphocyte activating 3)
- LRRC32 (leucine rich repeat containing 32)
- NT5E (5'-nucleotidase ecto)
- REL (REL proto-oncogene, NF-kB subunit)
- SELL (selectin L)
- SMAD3 (SMAD family member 3)
- STAT5A (signal transducer and activator of transcription 5A)
- TGFB1 (transforming growth factor beta 1)
- TIGIT (T cell immunoreceptor with Ig and ITIM domains)
- TNFRSF18 (TNF receptor superfamily member 18)
- TNFRSF4 (TNF receptor superfamily member 4)
- TNFRSF9 (TNF receptor superfamily member 9)

Gene set: Regulatory T (Treg) cell:Undefined
